microRNA set: DLEU1
Species: Homo sapiens
Database: miEAA, NPInter precursor

microRNAs (3):
- hsa-mir-6807
- hsa-mir-32
- hsa-mir-448
